Clitocybe nebularis: curated Gene Ontology annotations
Source: UniProt-GOA
Evidence codes: IDA direct assay

protein homodimerization activity (molecular function, GO:0042803)
- B2ZRS9 (Ricin B-like lectin): enables, IDA PMID:19100814; enables, IDA PMID:22298779
